Organism: Homo sapiens
Source: Harmonizome dataset NURSA Protein-Protein Interactions
Set type: interacting protein
Association: protein-protein associations by co-occurrence of proteins in complexes recovered using IP-MS
Measurement: protein complex by immuno-precipitation followed by mass spectrometry

Genes (4):
MED17 MED23 MED1 MED14

Gene list: MED20
mediator complex subunit 20. This gene encodes a component of the mediator complex (also known as TRAP, SMCC, DRIP, or ARC), a transcriptional coactivator complex thought to be required for the expression of almost all genes. The mediator complex is recruited by transcriptional activators or nuclear receptors to induce gene expression, by interacting with RNA polymerase II and promoting the formation of a transcriptional pre-initiation complex. A mutation in this gene has been associated with a novel infantile-onset neurodegenerative movement disorder. Alternatively spliced transcript variants have been identified. [provided by RefSeq, Mar 2015] (NCBI Entrez Gene Database, 9477)
Link: http://www.ncbi.nlm.nih.gov/gene/9477
